Organism: Homo sapiens
Source: GTRD 20.06 (part 1 of 17)
Method: at least one ChIP-seq meta-cluster of the factor in the promoter, -1000 to +100 bp from the transcription start site

Bound genes (42066):
5S_rRNA, 7SK, A1BG, A1BG-AS1, A1CF, A2M, A2M-AS1, A2ML1, A2MP1, A3GALT2, A4GALT, AAAS, AACS, AACSP1, AADAC, AADACL3, AADACP1, AADAT, AAGAB, AAK1, AAMDC, AAMP, AANAT, AAR2, AARD,
AARS1, AARS2, AARSD1, AASDH, AASDHPPT, AASS, AATBC, AATF, ABALON, ABAT, ABCA1, ABCA10, ABCA11P, ABCA12, ABCA13, ABCA15P, ABCA17P, ABCA2, ABCA3, ABCA4, ABCA5, ABCA6, ABCA7, ABCA8, ABCA9,
ABCA9-AS1, ABCB1, ABCB10, ABCB11, ABCB4, ABCB5, ABCB6, ABCB7, ABCB8, ABCB9, ABCC1, ABCC10, ABCC11, ABCC12, ABCC13, ABCC2, ABCC3, ABCC4, ABCC5, ABCC5-AS1, ABCC6, ABCC8, ABCC9, ABCD1, ABCD2,
ABCD3, ABCD4, ABCE1, ABCE1P1, ABCF1, ABCF2, ABCF3, ABCG1, ABCG2, ABCG4, ABCG5, ABCG8, ABHD1, ABHD10, ABHD11, ABHD12, ABHD12B, ABHD13, ABHD14A, ABHD14A-ACY1, ABHD14B, ABHD15, ABHD16A, ABHD16B, ABHD17A,
ABHD17B, ABHD17C, ABHD18, ABHD2, ABHD3, ABHD4, ABHD5, ABHD6, ABHD8, ABI1, ABI2, ABI3, ABI3BP, ABITRAM, ABL1, ABL2, ABLIM1, ABLIM2, ABLIM3, ABO, ABR, ABRA, ABRACL, ABRAXAS1, ABRAXAS2,
ABT1, ABTB1, ABTB2, ABTB3, AC000035.1, AC000058.1, AC000067.1, AC000068.2, AC000068.3, AC000120.1, AC000123.1, AC000403.1, AC001226.1, AC002044.1, AC002056.2, AC002059.1, AC002064.2, AC002069.2, AC002094.4, AC002101.1, AC002128.1, AC002128.2, AC002310.2, AC002310.4, AC002347.1,
AC002368.1, AC002398.1, AC002398.2, AC002428.2, AC002456.1, AC002470.1, AC002472.1, AC002480.2, AC002480.4, AC002511.1, AC002511.2, AC002519.1, AC002551.1, AC002553.1, AC002553.2, AC002558.2, AC002563.1, AC003035.2, AC003043.1, AC003087.1, AC003092.1, AC003101.2, AC003102.1, AC003659.1, AC003682.1,
AC003685.1, AC003965.2, AC003975.1, AC003982.1, AC003986.1, AC003986.2, AC003986.3, AC003991.1, AC004023.1, AC004052.1, AC004053.1, AC004054.1, AC004067.1, AC004069.1, AC004076.2, AC004080.4, AC004156.1, AC004160.1, AC004217.1, AC004223.2, AC004223.4, AC004231.3, AC004232.1, AC004233.1, AC004233.2,
AC004233.3, AC004241.2, AC004241.4, AC004253.2, AC004257.1, AC004263.1, AC004381.1, AC004461.2, AC004466.1, AC004466.2, AC004466.3, AC004470.1, AC004471.1, AC004477.3, AC004492.1, AC004494.1, AC004520.1, AC004522.3, AC004528.1, AC004528.2, AC004543.1, AC004551.1, AC004584.1, AC004584.3, AC004594.1,
AC004597.1, AC004656.1, AC004672.2, AC004691.1, AC004702.1, AC004706.1, AC004754.1, AC004771.3, AC004771.4, AC004775.1, AC004801.3, AC004801.5, AC004803.1, AC004817.2, AC004817.3, AC004825.2, AC004828.1, AC004830.2, AC004832.4, AC004832.5, AC004837.2, AC004837.3, AC004839.2, AC004852.2, AC004854.2,
AC004869.2, AC004870.2, AC004870.4, AC004882.2, AC004895.1, AC004908.2, AC004908.3, AC004917.1, AC004918.1, AC004918.4, AC004943.1, AC004946.1, AC004946.2, AC004948.1, AC004973.1, AC004982.1, AC005005.3, AC005008.2, AC005009.1, AC005013.1, AC005014.2, AC005019.2, AC005021.1, AC005034.2, AC005034.5,
AC005042.2, AC005046.1, AC005070.3, AC005072.1, AC005082.1, AC005089.1, AC005096.1, AC005100.1, AC005104.1, AC005144.1, AC005154.3, AC005154.4, AC005160.1, AC005162.2, AC005180.1, AC005180.2, AC005197.1, AC005224.1, AC005224.2, AC005225.2, AC005225.3, AC005229.4, AC005244.2, AC005256.1, AC005261.2,
AC005262.2, AC005277.1, AC005280.1, AC005288.1, AC005304.1, AC005304.2, AC005306.1, AC005323.1, AC005324.5, AC005329.2, AC005330.1, AC005332.1, AC005332.2, AC005332.4, AC005332.5, AC005332.7, AC005339.1, AC005342.1, AC005344.1, AC005355.1, AC005379.1, AC005381.1, AC005383.1, AC005387.2, AC005391.1,
AC005392.1, AC005392.3, AC005393.1, AC005394.1, AC005482.1, AC005486.1, AC005498.1, AC005519.1, AC005520.5, AC005523.1, AC005523.2, AC005529.1, AC005537.1, AC005538.1, AC005540.1, AC005544.2, AC005549.1, AC005562.1, AC005586.2, AC005592.1, AC005597.1, AC005606.2, AC005609.2, AC005609.4, AC005609.5,
AC005614.1, AC005616.1, AC005618.1, AC005618.2, AC005618.3, AC005625.1, AC005632.3, AC005674.2, AC005692.1, AC005692.2, AC005695.3, AC005696.1, AC005696.2, AC005703.1, AC005703.2, AC005722.4, AC005726.1, AC005726.5, AC005730.3, AC005736.2, AC005740.4, AC005746.1, AC005746.2, AC005746.3, AC005753.1,
AC005757.1, AC005759.1, AC005774.2, AC005776.2, AC005779.1, AC005779.2, AC005785.1, AC005786.2, AC005789.1, AC005823.2, AC005828.2, AC005828.4, AC005828.5, AC005837.4, AC005840.2, AC005841.1, AC005845.1, AC005856.1, AC005863.1, AC005884.2, AC005899.3, AC005899.5, AC005899.8, AC005901.1, AC005908.2,
AC005912.2, AC005920.1, AC005920.2, AC005920.3, AC005920.4, AC005921.2, AC005954.2, AC005962.1, AC005972.1, AC005972.3, AC005993.1, AC005999.1, AC006003.1, AC006013.1, AC006017.1, AC006026.3, AC006027.1, AC006037.1, AC006055.1, AC006058.1, AC006058.3, AC006064.5, AC006065.3, AC006065.4, AC006076.1,
AC006111.2, AC006115.1, AC006116.5, AC006116.6, AC006116.9, AC006141.1, AC006146.1, AC006148.1, AC006150.1, AC006157.1, AC006159.1, AC006159.2, AC006205.1, AC006206.1, AC006213.2, AC006213.5, AC006238.1, AC006249.1, AC006270.1, AC006299.1, AC006305.1, AC006357.1, AC006369.2, AC006372.2, AC006435.1,
AC006435.3, AC006441.1, AC006441.3, AC006449.1, AC006449.2, AC006449.6, AC006450.1, AC006460.1, AC006482.1, AC006483.2, AC006504.7, AC006511.4, AC006538.1, AC006547.2, AC006566.1, AC006581.2, AC006947.1, AC006960.3, AC006967.3, AC006974.1, AC006974.2, AC006994.2, AC007001.1, AC007014.2, AC007029.1,
AC007036.2, AC007036.3, AC007038.2, AC007099.2, AC007100.1, AC007114.2, AC007126.1, AC007128.2, AC007159.1, AC007216.2, AC007220.1, AC007221.1, AC007223.1, AC007228.1, AC007228.2, AC007250.1, AC007278.1, AC007278.2, AC007283.1, AC007292.3, AC007298.1, AC007314.1, AC007326.2, AC007333.1, AC007333.2,
AC007336.1, AC007342.1, AC007342.5, AC007347.1, AC007349.2, AC007349.3, AC007370.1, AC007370.2, AC007375.3, AC007378.1, AC007383.3, AC007384.1, AC007403.1, AC007405.2, AC007405.3, AC007406.1, AC007406.5, AC007423.1, AC007448.3, AC007463.1, AC007485.1, AC007491.1, AC007493.2, AC007496.1, AC007496.2,
AC007497.1, AC007513.1, AC007527.1, AC007529.1, AC007540.1, AC007546.1, AC007552.2, AC007557.1, AC007557.3, AC007563.2, AC007566.1, AC007570.1, AC007599.2, AC007608.2, AC007610.2, AC007619.1, AC007620.2, AC007620.3, AC007637.1, AC007638.1, AC007639.1, AC007652.1, AC007655.1, AC007656.2, AC007663.3,
AC007663.4, AC007673.1, AC007684.2, AC007686.2, AC007686.3, AC007688.3, AC007728.3, AC007731.3, AC007749.1, AC007780.1, AC007786.3, AC007787.1, AC007795.1, AC007823.1, AC007834.1, AC007848.2, AC007849.1, AC007878.1, AC007879.1, AC007879.2, AC007879.3, AC007879.4, AC007881.2, AC007881.3, AC007906.1,
AC007907.1, AC007922.1, AC007922.2, AC007922.3, AC007923.4, AC007938.1, AC007938.2, AC007938.3, AC007950.1, AC007950.2, AC007953.1, AC007991.2, AC007991.3, AC007993.2, AC007996.1, AC007998.4, AC008011.2, AC008026.3, AC008033.3, AC008040.5, AC008056.1, AC008060.2, AC008060.4, AC008063.2, AC008067.1,
AC008073.1, AC008080.3, AC008083.2, AC008083.3, AC008083.4, AC008115.1, AC008115.2, AC008115.3, AC008115.4, AC008121.2, AC008121.3, AC008147.1, AC008147.2, AC008154.1, AC008164.1, AC008250.1, AC008250.2, AC008264.2, AC008268.1, AC008269.1, AC008269.2, AC008277.1, AC008280.3, AC008395.1, AC008403.3,
AC008406.1, AC008406.2, AC008406.3, AC008413.2, AC008415.1, AC008434.1, AC008438.2, AC008440.3, AC008443.4, AC008456.1, AC008494.2, AC008494.3, AC008507.2, AC008522.1, AC008525.2, AC008537.4, AC008543.3, AC008543.4, AC008543.5, AC008555.3, AC008567.2, AC008569.1, AC008572.1, AC008574.1, AC008581.1,
AC008588.1, AC008592.2, AC008601.1, AC008608.2, AC008622.2, AC008627.1, AC008632.1, AC008641.1, AC008652.1, AC008655.1, AC008655.2, AC008659.1, AC008662.1, AC008663.1, AC008663.3, AC008667.1, AC008667.3, AC008667.4, AC008669.1, AC008676.1, AC008686.1, AC008687.3, AC008703.1, AC008705.2, AC008708.1,
AC008731.1, AC008734.1, AC008734.2, AC008735.1, AC008735.2, AC008735.4, AC008736.2, AC008737.3, AC008738.1, AC008738.2, AC008738.3, AC008738.5, AC008738.6, AC008742.1, AC008743.1, AC008750.4, AC008750.5, AC008758.2, AC008760.2, AC008763.1, AC008764.2, AC008764.3, AC008764.5, AC008764.6, AC008764.7,
AC008799.2, AC008805.2, AC008808.1, AC008825.1, AC008840.1, AC008870.1, AC008870.3, AC008871.1, AC008875.1, AC008877.1, AC008878.3, AC008878.4, AC008883.1, AC008883.2, AC008897.2, AC008897.3, AC008906.1, AC008906.2, AC008914.1, AC008937.1, AC008937.3, AC008945.1, AC008957.3, AC008966.2, AC008982.2,
AC008991.1, AC008992.1, AC009032.1, AC009034.1, AC009035.1, AC009039.1, AC009041.1, AC009041.3, AC009053.2, AC009054.1, AC009061.1, AC009065.1, AC009065.3, AC009065.6, AC009065.7, AC009087.1, AC009088.1, AC009088.2, AC009088.3, AC009090.1, AC009090.3, AC009093.2, AC009093.4, AC009093.6, AC009097.1,
AC009097.2, AC009097.4, AC009102.1, AC009102.2, AC009107.1, AC009108.3, AC009118.1, AC009118.2, AC009119.2, AC009120.2, AC009120.4, AC009126.1, AC009127.1, AC009133.2, AC009133.3, AC009133.4, AC009134.1, AC009137.1, AC009137.2, AC009139.2, AC009145.2, AC009148.1, AC009152.1, AC009154.1, AC009154.2,
AC009159.2, AC009163.4, AC009163.6, AC009163.7, AC009166.1, AC009229.2, AC009242.1, AC009248.2, AC009262.1, AC009268.2, AC009269.3, AC009269.5, AC009271.1, AC009276.1, AC009292.2, AC009303.3, AC009305.1, AC009309.1, AC009318.2, AC009318.3, AC009320.1, AC009336.1, AC009336.2, AC009365.4, AC009387.1,
AC009403.2, AC009407.1, AC009432.1, AC009464.1, AC009478.1, AC009486.1, AC009487.1, AC009487.3, AC009495.3, AC009498.1, AC009505.1, AC009509.2, AC009511.2, AC009522.1, AC009542.1, AC009558.1, AC009560.1, AC009570.1, AC009630.3, AC009654.1, AC009656.1, AC009686.1, AC009686.2, AC009704.2, AC009716.1,
AC009720.1, AC009743.1, AC009754.1, AC009779.5, AC009803.2, AC009812.1, AC009831.1, AC009902.3, AC009950.1, AC009951.5, AC009955.3, AC009955.4, AC009961.1, AC009965.1, AC009970.1, AC009975.2, AC009988.1, AC009996.1, AC010132.1, AC010132.4, AC010139.1, AC010163.1, AC010175.1, AC010196.1, AC010198.1,
AC010201.1, AC010201.2, AC010205.1, AC010223.1, AC010245.2, AC010247.2, AC010267.1, AC010271.2, AC010273.2, AC010273.3, AC010280.1, AC010307.3, AC010319.3, AC010319.5, AC010320.1, AC010320.3, AC010325.2, AC010326.3, AC010327.5, AC010329.1, AC010333.1, AC010333.3, AC010335.1, AC010336.1, AC010336.2,
AC010336.3, AC010387.1, AC010401.1, AC010401.2, AC010406.1, AC010422.2, AC010422.4, AC010424.3, AC010445.1, AC010451.1, AC010451.2, AC010463.2, AC010485.1, AC010486.1, AC010487.3, AC010503.1, AC010503.2, AC010504.1, AC010511.1, AC010519.1, AC010525.1, AC010530.1, AC010531.5, AC010531.7, AC010536.2,
AC010547.2, AC010551.1, AC010551.2, AC010595.1, AC010605.1, AC010618.2, AC010632.1, AC010632.2, AC010641.1, AC010654.1, AC010680.4, AC010719.1, AC010729.2, AC010731.2, AC010735.2, AC010745.2, AC010745.4, AC010761.1, AC010761.2, AC010761.3, AC010761.4, AC010761.5, AC010761.6, AC010768.2, AC010776.2,
AC010776.3, AC010834.1, AC010834.3, AC010857.1, AC010883.1, AC010894.3, AC010907.2, AC010913.1, AC010967.2, AC010969.1, AC010969.2, AC010973.2, AC010974.1, AC010976.1, AC010980.1, AC010983.1, AC010997.2, AC010997.3, AC010997.5, AC010998.2, AC011005.4, AC011120.1, AC011287.1, AC011330.2, AC011337.1,
AC011352.1, AC011363.1, AC011369.1, AC011373.1, AC011374.1, AC011379.1, AC011389.2, AC011396.1, AC011442.1, AC011445.1, AC011445.2, AC011450.1, AC011455.1, AC011456.1, AC011461.1, AC011462.2, AC011462.3, AC011462.4, AC011465.1, AC011466.1, AC011468.1, AC011468.5, AC011471.2, AC011472.4, AC011473.1,
AC011474.2, AC011477.2, AC011479.3, AC011481.1, AC011484.1, AC011491.3, AC011495.2, AC011495.3, AC011498.1, AC011498.6, AC011500.3, AC011507.1, AC011509.2, AC011510.1, AC011511.3, AC011516.1, AC011518.1, AC011524.2, AC011586.1, AC011601.1, AC011632.1, AC011676.1, AC011676.4, AC011700.1, AC011726.2,
AC011726.3, AC011731.1, AC011747.2, AC011753.2, AC011754.1, AC011773.1, AC011815.1, AC011815.2, AC011816.2, AC011825.2, AC011840.2, AC011840.3, AC011891.2, AC011897.1, AC011899.3, AC011901.1, AC011933.2, AC011939.2, AC011978.2, AC011990.1, AC011995.1, AC011997.1, AC012038.1, AC012038.2, AC012055.1,
AC012055.2, AC012065.1, AC012065.3, AC012081.1, AC012103.1, AC012150.1, AC012150.2, AC012157.2, AC012170.2, AC012170.3, AC012178.1, AC012181.2, AC012184.1, AC012186.2, AC012213.4, AC012254.3, AC012291.2, AC012306.2, AC012307.1, AC012309.2, AC012313.7, AC012313.9, AC012317.1, AC012321.1, AC012322.1,
AC012355.1, AC012358.1, AC012358.3, AC012360.2, AC012363.1, AC012366.1, AC012368.1, AC012368.2, AC012404.2, AC012409.1, AC012409.3, AC012409.4, AC012413.1, AC012417.1, AC012435.3, AC012442.2, AC012451.1, AC012456.1, AC012456.2, AC012462.2, AC012464.2, AC012467.1, AC012485.1, AC012485.2, AC012501.2,
AC012506.3, AC012507.3, AC012508.1, AC012508.2, AC012511.1, AC012513.1, AC012531.1, AC012557.1, AC012557.2, AC012560.1, AC012572.1, AC012588.1, AC012615.1, AC012615.4, AC012615.5, AC012640.1, AC012640.3, AC012668.2, AC012676.1, AC012676.3, AC013248.1, AC013286.1, AC013356.2, AC013356.3, AC013391.2,
AC013394.1, AC013403.2, AC013437.1, AC013451.2, AC013452.2, AC013468.1, AC013472.2, AC013472.3, AC013480.1, AC013509.1, AC013546.1, AC013549.3, AC013549.4, AC013553.3, AC013553.4, AC013565.3, AC013644.1, AC013652.2, AC013724.1, AC013726.1, AC013727.1, AC013731.1, AC013733.1, AC013762.1, AC015468.3,
AC015522.1, AC015540.1, AC015563.1, AC015574.1, AC015631.1, AC015660.2, AC015660.3, AC015674.1, AC015712.1, AC015712.4, AC015712.7, AC015722.1, AC015722.2, AC015726.1, AC015726.2, AC015727.1, AC015795.1, AC015802.3, AC015802.4, AC015802.5, AC015813.1, AC015813.4, AC015818.2, AC015818.5, AC015818.8,
AC015819.1, AC015819.2, AC015845.2, AC015849.2, AC015849.3, AC015849.4, AC015853.1, AC015853.2, AC015871.4, AC015878.2, AC015908.3, AC015908.4, AC015909.3, AC015909.4, AC015911.2, AC015912.1, AC015912.3, AC015917.2, AC015923.1, AC015936.2, AC015961.1, AC015961.2, AC015967.1, AC015987.1, AC016027.1,
AC016027.2, AC016168.1, AC016229.1, AC016229.2, AC016251.1, AC016252.1, AC016257.1, AC016383.1, AC016396.1, AC016396.2, AC016405.1, AC016405.2, AC016526.4, AC016542.1, AC016550.1, AC016550.2, AC016556.1, AC016586.1, AC016588.1, AC016590.1, AC016590.2, AC016590.3, AC016597.2, AC016598.1, AC016687.2,
AC016700.3, AC016735.1, AC016737.2, AC016738.1, AC016745.2, AC016747.3, AC016751.1, AC016751.2, AC016773.1, AC016813.1, AC016822.1, AC016831.1, AC016831.5, AC016876.3, AC016877.3, AC016885.1, AC016885.2, AC016907.2, AC016949.1, AC016957.2, AC016993.1, AC016999.1, AC017002.1, AC017002.5, AC017015.2,
AC017048.2, AC017048.3, AC017053.1, AC017067.1, AC017071.1, AC017076.1, AC017083.1, AC017083.2, AC017100.1, AC017104.1, AC017104.3, AC018358.1, AC018362.1, AC018410.2, AC018437.2, AC018442.2, AC018445.1, AC018450.1, AC018511.1, AC018511.2, AC018521.2, AC018521.3, AC018521.4, AC018521.6, AC018521.7,
AC018529.1, AC018541.1, AC018553.1, AC018553.2, AC018557.2, AC018558.1, AC018558.2, AC018607.1, AC018616.1, AC018638.7, AC018645.3, AC018648.1, AC018653.1, AC018653.3, AC018680.1, AC018685.2, AC018690.1, AC018692.3, AC018695.6, AC018716.1, AC018730.1, AC018742.1, AC018752.1, AC018755.1, AC018755.4,
AC018761.1, AC018761.2, AC018761.3, AC018761.4, AC018766.1, AC018809.1, AC018809.2, AC018814.1, AC018832.1, AC018866.1, AC018878.1, AC018904.2, AC018926.1, AC018926.2, AC018946.1, AC018953.1, AC019080.4, AC019080.5, AC019118.2, AC019130.1, AC019131.1, AC019131.2, AC019185.2, AC019186.1, AC019193.2,
AC019193.3, AC019197.1, AC019209.1, AC019209.2, AC019209.3, AC019211.1, AC019254.1, AC019254.2, AC019257.2, AC019349.1, AC020551.1, AC020558.1, AC020558.2, AC020559.1, AC020656.1, AC020656.2, AC020658.4, AC020658.5, AC020659.2, AC020661.2, AC020663.2, AC020703.1, AC020719.1, AC020743.2, AC020743.3,
AC020765.2, AC020891.1, AC020891.2, AC020900.1, AC020905.1, AC020908.1, AC020908.2, AC020909.3, AC020910.2, AC020910.5, AC020913.1, AC020915.1, AC020917.2, AC020917.3, AC020922.3, AC020922.4, AC020928.2, AC020931.1, AC020934.2, AC020978.3, AC020978.4, AC020978.5, AC020978.7, AC020980.1, AC021016.2,
AC021016.3, AC021087.4, AC021134.1, AC021146.12, AC021188.1, AC021231.1, AC021237.1, AC021242.3, AC021382.1, AC021422.1, AC021483.2, AC021491.1, AC021506.1, AC021534.1, AC021549.1, AC021594.2, AC021733.2, AC021736.1, AC021739.5, AC021755.3, AC021785.1, AC021818.1, AC021860.1, AC022001.3, AC022007.1,
AC022034.4, AC022081.1, AC022098.2, AC022098.4, AC022113.1, AC022140.1, AC022144.1, AC022146.2, AC022150.1, AC022150.2, AC022154.1, AC022164.1, AC022165.1, AC022166.2, AC022167.1, AC022167.2, AC022182.1, AC022182.2, AC022188.1, AC022201.2, AC022211.1, AC022211.3, AC022296.4, AC022306.2, AC022336.2,
AC022364.1, AC022382.1, AC022392.1, AC022395.1, AC022400.2, AC022400.4, AC022405.1, AC022447.1, AC022447.2, AC022447.3, AC022447.5, AC022447.6, AC022467.1, AC022498.1, AC022509.3, AC022509.4, AC022511.1, AC022523.1, AC022535.1, AC022537.1, AC022596.1, AC022596.2, AC022613.2, AC022634.2, AC022695.3,
AC022706.1, AC022726.1, AC022726.2, AC022730.3, AC022762.1, AC022762.2, AC022778.1, AC022784.2, AC022784.3, AC022784.6, AC022819.1, AC022874.1, AC022884.1, AC022893.1, AC022903.1, AC022915.3, AC022916.1, AC022916.4, AC022929.2, AC022960.1, AC022966.1, AC022973.5, AC023034.1, AC023034.2, AC023043.4,
AC023051.1, AC023078.1, AC023137.1, AC023158.1, AC023158.2, AC023194.3, AC023200.1, AC023300.1, AC023301.1, AC023302.1, AC023310.4, AC023347.1, AC023389.1, AC023394.1, AC023394.2, AC023421.1, AC023421.2, AC023442.2, AC023442.3, AC023509.3, AC023510.2, AC023595.1, AC023632.5, AC023669.1, AC023669.2,
AC023790.2, AC023794.5, AC023813.1, AC023813.4, AC023824.1, AC023825.2, AC023830.3, AC023906.3, AC023908.1, AC023983.1, AC023983.2, AC024028.1, AC024060.1, AC024075.3, AC024084.1, AC024132.1, AC024132.2, AC024257.4, AC024257.5, AC024267.3, AC024267.5, AC024267.6, AC024270.2, AC024337.2, AC024361.3,
AC024451.4, AC024475.1, AC024560.1, AC024560.3, AC024575.1, AC024581.1, AC024592.1, AC024610.2, AC024614.2, AC024619.1, AC024651.2, AC024681.2, AC024884.2, AC024909.1, AC024941.1, AC025031.3, AC025031.4, AC025034.1, AC025038.1, AC025048.1, AC025154.1, AC025162.1, AC025165.4, AC025165.5, AC025174.1,
AC025187.1, AC025244.1, AC025244.2, AC025253.1, AC025257.1, AC025259.1, AC025262.1, AC025265.2, AC025265.3, AC025271.3, AC025271.4, AC025280.1, AC025283.2, AC025287.2, AC025287.3, AC025300.1, AC025366.1, AC025370.1, AC025423.1, AC025423.4, AC025430.1, AC025437.2, AC025437.4, AC025437.5, AC025442.1,
AC025465.1, AC025465.2, AC025465.3, AC025521.1, AC025539.1, AC025575.1, AC025575.2, AC025576.2, AC025580.3, AC025741.1, AC025752.1, AC025754.1, AC025766.1, AC025810.1, AC025811.1, AC025822.2, AC025857.2, AC025918.1, AC025946.1, AC026108.1, AC026124.1, AC026124.2, AC026191.1, AC026202.1, AC026202.2,
AC026202.3, AC026271.3, AC026316.2, AC026316.3, AC026320.1, AC026333.3, AC026333.4, AC026336.2, AC026336.3, AC026341.1, AC026347.1, AC026353.1, AC026355.3, AC026367.2, AC026368.1, AC026391.1, AC026401.1, AC026401.2, AC026458.2, AC026461.3, AC026462.2, AC026462.4, AC026464.2, AC026469.1, AC026470.3,
AC026471.1, AC026471.3, AC026471.4, AC026471.5, AC026495.1, AC026523.1, AC026583.1, AC026585.1, AC026620.1, AC026688.2, AC026691.1, AC026726.1, AC026740.1, AC026765.2, AC026770.1, AC026780.1, AC026780.2, AC026785.3, AC026786.2, AC026803.1, AC026803.2, AC026950.2, AC026979.1, AC026979.3, AC026992.1,
AC027018.1, AC027020.2, AC027031.1, AC027031.2, AC027045.2, AC027088.1, AC027088.2, AC027097.2, AC027117.1, AC027228.2, AC027237.4, AC027243.1, AC027243.2, AC027277.1, AC027277.2, AC027279.1, AC027279.2, AC027287.2, AC027288.1, AC027290.1, AC027307.1, AC027335.1, AC027373.1, AC027419.2, AC027449.1,
AC027451.1, AC027514.1, AC027514.2, AC027575.2, AC027601.3, AC027601.4, AC027607.1, AC027644.3, AC027682.4, AC027682.6, AC027688.2, AC027698.1, AC027702.1, AC027796.1, AC027796.5, AC027801.1, AC027801.3, AC027801.4, AC032011.1, AC032019.1, AC034102.3, AC034102.4, AC034102.6, AC034102.7, AC034114.2,
AC034154.1, AC034187.1, AC034195.1, AC034206.1, AC034213.1, AC034223.1, AC034223.2, AC034226.1, AC034229.1, AC034229.4, AC034232.2, AC034234.1, AC034238.2, AC034238.3, AC034245.1, AC035139.1, AC036176.3, AC036214.2, AC036222.1, AC036222.2, AC037450.1, AC037487.2, AC039056.1, AC039056.2, AC040169.3,
AC040170.1, AC040174.1, AC040904.1, AC040914.1, AC040934.1, AC040936.1, AC040963.1, AC040977.1, AC044798.2, AC044802.2, AC044839.2, AC044839.3, AC044849.1, AC044873.1, AC046130.1, AC046195.2, AC048341.2, AC048344.4, AC048382.1, AC048382.6, AC048383.1, AC051618.1, AC051619.4, AC051619.6, AC051619.7,
AC051619.8, AC051649.1, AC053503.4, AC053503.5, AC053513.2, AC055716.3, AC055717.2, AC055720.1, AC055720.2, AC055764.2, AC055811.1, AC055811.3, AC055822.1, AC060234.3, AC060765.1, AC060766.4, AC060766.6, AC060809.1, AC061961.1, AC061975.4, AC062004.1, AC062015.1, AC062032.1, AC062039.1, AC063919.1,
AC063923.2, AC063926.1, AC063943.1, AC063944.3, AC063947.1, AC063948.1, AC063962.1, AC063965.1, AC063976.1, AC063977.6, AC063979.2, AC064799.2, AC064801.1, AC064805.1, AC064807.2, AC064807.3, AC064834.1, AC064836.2, AC064836.3, AC064852.1, AC064853.1, AC064871.2, AC066613.1, AC067747.1, AC067750.1,
AC067751.1, AC067817.1, AC067852.3, AC067930.1, AC067930.3, AC067945.2, AC067956.1, AC067969.2, AC068014.1, AC068025.1, AC068025.2, AC068051.1, AC068057.1, AC068112.1, AC068134.2, AC068189.1, AC068196.1, AC068205.1, AC068205.2, AC068254.1, AC068286.1, AC068295.1, AC068385.1, AC068389.1, AC068389.2,
AC068418.1, AC068418.2, AC068473.2, AC068473.5, AC068483.1, AC068492.1, AC068580.1, AC068594.1, AC068620.2, AC068643.1, AC068672.1, AC068675.1, AC068721.1, AC068722.2, AC068724.1, AC068726.1, AC068768.1, AC068790.2, AC068790.3, AC068790.4, AC068790.5, AC068790.6, AC068790.7, AC068790.9, AC068831.6,
AC068880.2, AC068880.3, AC068888.2, AC068898.1, AC068898.2, AC068944.1, AC068985.1, AC068987.1, AC068987.2, AC068987.3, AC068993.2, AC069061.2, AC069120.1, AC069133.1, AC069148.1, AC069185.1, AC069209.1, AC069213.1, AC069234.1, AC069234.3, AC069234.4, AC069234.5, AC069257.1, AC069280.1, AC069285.2,
AC069287.2, AC069437.1, AC069444.1, AC069503.1, AC069542.2, AC072039.2, AC072062.1, AC073046.1, AC073050.1, AC073052.2, AC073062.1, AC073071.1, AC073115.1, AC073127.1, AC073133.1, AC073133.2, AC073176.1, AC073218.1, AC073257.1, AC073257.2, AC073263.1, AC073263.2, AC073283.2, AC073288.1, AC073288.2,
AC073311.1, AC073314.1, AC073316.1, AC073316.2, AC073323.1, AC073325.1, AC073333.1, AC073367.1, AC073389.1, AC073464.1, AC073476.4, AC073486.1, AC073487.1, AC073508.3, AC073517.1, AC073530.1, AC073539.3, AC073569.3, AC073575.2, AC073578.2, AC073626.1, AC073641.1, AC073651.1, AC073655.1, AC073655.2,
AC073657.1, AC073842.1, AC073842.2, AC073862.1, AC073864.1, AC073869.3, AC073869.5, AC073878.2, AC073896.3, AC073896.4, AC073896.5, AC073957.1, AC073957.2, AC073964.1, AC073987.1, AC074011.1, AC074029.3, AC074031.1, AC074032.1, AC074044.1, AC074050.2, AC074050.3, AC074052.2, AC074131.1, AC074135.2,
AC074138.1, AC074183.1, AC074194.1, AC074212.1, AC074237.1, AC074254.1, AC074257.1, AC074286.1, AC074327.1, AC074344.2, AC074389.3, AC077690.1, AC078776.1, AC078777.1, AC078778.1, AC078788.2, AC078795.1, AC078795.2, AC078795.3, AC078802.1, AC078814.1, AC078820.1, AC078828.1, AC078842.1, AC078846.1,
AC078850.2, AC078852.2, AC078880.2, AC078880.4, AC078882.1, AC078883.2, AC078889.1, AC078905.1, AC078906.1, AC078909.1, AC078909.2, AC078922.1, AC078929.1, AC078960.1, AC078962.1, AC078962.2, AC078962.3, AC078980.1, AC079015.1, AC079031.1, AC079054.1, AC079070.1, AC079075.1, AC079148.1, AC079174.1,
AC079193.2, AC079209.2, AC079210.1, AC079226.1, AC079226.2, AC079305.1, AC079305.3, AC079310.1, AC079313.2, AC079322.1, AC079328.2, AC079336.1, AC079336.3, AC079336.4, AC079349.1, AC079352.1, AC079354.2, AC079380.1, AC079384.1, AC079385.3, AC079411.1, AC079414.3, AC079447.1, AC079466.2, AC079584.1,
AC079598.1, AC079610.1, AC079610.2, AC079684.1, AC079760.1, AC079766.1, AC079779.1, AC079790.1, AC079799.1, AC079834.2, AC079866.2, AC079896.1, AC079907.1, AC079921.2, AC079942.1, AC079943.1, AC079949.1, AC079949.2, AC080011.1, AC080013.3, AC080013.5, AC080013.6, AC080075.1, AC080078.1, AC080129.1,
AC080162.1, AC080188.1, AC083799.1, AC083801.2, AC083806.2, AC083806.3, AC083809.1, AC083836.1, AC083841.2, AC083841.3, AC083843.2, AC083843.3, AC083862.2, AC083864.1, AC083880.1, AC083900.1, AC083906.3, AC084018.1, AC084018.2, AC084024.1, AC084024.3, AC084030.1, AC084035.1, AC084036.1, AC084082.1,
AC084083.1, AC084116.1, AC084116.2, AC084125.1, AC084211.1, AC084262.1, AC084291.1, AC084346.1, AC084357.2, AC084365.1, AC084398.2, AC084706.1, AC084756.1, AC084757.2, AC084781.2, AC084782.1, AC084782.3, AC084809.1, AC084819.1, AC084824.3, AC084855.1, AC084864.1, AC084871.1, AC084876.1, AC087045.2,
AC087071.2, AC087164.1, AC087190.1, AC087190.2, AC087190.3, AC087235.2, AC087239.1, AC087241.4, AC087242.1, AC087257.1, AC087260.1, AC087273.1, AC087276.1, AC087276.2, AC087276.3, AC087277.1, AC087280.2, AC087284.1, AC087286.1, AC087286.4, AC087289.2, AC087289.4, AC087289.5, AC087292.1, AC087301.1,
AC087311.2, AC087318.1, AC087362.1, AC087379.2, AC087388.1, AC087392.3, AC087392.5, AC087393.2, AC087399.1, AC087430.1, AC087439.1, AC087463.1, AC087463.3, AC087477.3, AC087481.3, AC087500.2, AC087501.1, AC087501.3, AC087518.1, AC087521.1, AC087521.3, AC087612.1, AC087620.1, AC087623.1, AC087623.2,
AC087623.3, AC087627.1, AC087664.1, AC087672.1, AC087683.2, AC087721.1, AC087741.1, AC087741.2, AC087742.1, AC087749.2, AC087752.3, AC087752.4, AC087761.1, AC087854.1, AC087863.2, AC087885.1, AC087893.2, AC087897.2, AC089984.1, AC089987.2, AC089998.1, AC089998.2, AC089999.1, AC089999.2, AC090023.2,
AC090049.1, AC090099.1, AC090109.1, AC090115.1, AC090125.1, AC090150.2, AC090164.2, AC090164.3, AC090181.2, AC090186.1, AC090198.1, AC090206.1, AC090220.1, AC090229.1, AC090241.3, AC090260.1, AC090286.1, AC090358.1, AC090360.1, AC090377.1, AC090398.1, AC090409.1, AC090409.2, AC090425.3, AC090457.1,
AC090502.2, AC090503.1, AC090503.2, AC090505.2, AC090506.1, AC090510.3, AC090517.2, AC090518.1, AC090519.2, AC090527.1, AC090527.3, AC090559.2, AC090578.2, AC090589.2, AC090589.3, AC090607.4, AC090607.5, AC090617.1, AC090617.2, AC090617.3, AC090618.1, AC090630.1, AC090679.2, AC090692.1, AC090696.1,
AC090739.1, AC090753.1, AC090772.1, AC090772.2, AC090774.2, AC090791.1, AC090802.1, AC090826.2, AC090844.2, AC090907.1, AC090912.1, AC090912.3, AC090922.1, AC090948.1, AC090948.2, AC090952.2, AC090957.1, AC090970.2, AC090971.5, AC090983.1, AC090993.1, AC091027.1, AC091043.1, AC091045.1, AC091059.1,
AC091062.1, AC091096.1, AC091133.3, AC091153.2, AC091153.4, AC091163.1, AC091167.5, AC091173.1, AC091179.1, AC091180.3, AC091180.5, AC091182.2, AC091185.1, AC091212.1, AC091271.1, AC091544.2, AC091544.4, AC091544.5, AC091563.1, AC091564.2, AC091564.3, AC091564.5, AC091564.6, AC091588.1, AC091588.2,
AC091705.1, AC091729.2, AC091736.1, AC091820.2, AC091849.2, AC091860.2, AC091887.1, AC091891.1, AC091917.1, AC091917.2, AC091917.3, AC091951.2, AC091965.1, AC091965.4, AC091979.1, AC091979.2, AC091987.1, AC092067.1, AC092068.1, AC092069.1, AC092070.1, AC092070.3, AC092071.1, AC092078.1, AC092112.1

Factor: FOXA1 (forkhead box A1)
